Relations of Homo sapiens SCARA5 in curated interaction databases, through Pathway Commons

SCARA5 interacts with ATF2 (BIND) [PMID 15546613]; C1QL4 (IntAct/BioGRID) [PMID 32296183]; CAND1 (IntAct/BioGRID) [PMID 21145461]; CHUK (BIND) [PMID 15808510]; CMTM5 (IntAct/BioGRID) [PMID 32296183]; COLGALT2 (IntAct/BioGRID) [PMID 28514442, 33961781]; CTNNB1 (BIND) [PMID 15592430]; DDX39A (BioGRID) [PMID 32393512]; E2F1 (BIND) [PMID 11799067, 15706352]; E2F2 (BIND) [PMID 15706352]; E2F3 (BIND) [PMID 15706352]; E2F4 (BIND) [PMID 11799067, 15525513, 15706352, 15782160]; EHHADH (IntAct/BioGRID) [PMID 32296183]; ERBB2 (BIND) [PMID 15380516]; ESR1 (BIND) [PMID 15808510]; EXOC8 (IntAct/BioGRID) [PMID 32296183]; FBXO6 (BioGRID) [PMID 32409323]; FBXO7 (BioGRID) [PMID 27503909]; FUBP1 (BIND) [PMID 15502847]; H4C1 (BIND) [PMID 15765097]; H4C11 (BIND) [PMID 15765097]; H4C12 (BIND) [PMID 15765097]; H4C13 (BIND) [PMID 15765097]; H4C14 (BIND) [PMID 15765097]; H4C15 (BIND) [PMID 15765097].
SCARA5 interacts with H4C16 (BIND) [PMID 15765097]; H4C2 (BIND) [PMID 15765097]; H4C3 (BIND) [PMID 15765097]; H4C4 (BIND) [PMID 15765097]; H4C5 (BIND) [PMID 15765097]; H4C6 (BIND) [PMID 15765097]; H4C8 (BIND) [PMID 15765097]; H4C9 (BIND) [PMID 15765097]; HDAC1 (BIND) [PMID 15674334]; HS3ST2 (IntAct/BioGRID) [PMID 28514442, 33961781]; IFI35 (BIND) [PMID 15380516]; JUN (BIND) [PMID 15546613]; KANK2 (IntAct/BioGRID) [PMID 32296183]; MYC (BIND) [PMID 15856024]; NCOA3 (BIND) [PMID 15808510]; NFATC2 (BIND) [PMID 15897878]; NTAQ1 (IntAct/BioGRID) [PMID 32296183]; ORC2 (BIND) [PMID 15910003]; P4HA3 (IntAct/BioGRID) [PMID 32296183]; POLR2A (BIND) [PMID 15808510, 15899964]; PRKCD (BIND) [PMID 12805378]; PSMB1 (IntAct/BioGRID) [PMID 32296183]; RARA (BIND) [PMID 12805378]; RBL2 (BIND) [PMID 15525513]; REST (BIND) [PMID 15035981].
SCARA5 interacts with RNF151 (IntAct/BioGRID) [PMID 32296183]; SLC35B4 (IntAct/BioGRID) [PMID 32296183]; SMARCA4 (BIND) [PMID 15035981]; SMARCC2 (BIND) [PMID 15035981]; SMARCD1 (IntAct/BioGRID) [PMID 32296183]; SP1 (BIND) [PMID 15674334]; TAF1 (BIND) [PMID 15899964]; TCF7L2 (BIND) [PMID 16007074]; TMEM208 (IntAct/BioGRID) [PMID 32296183]; TP53 (BIND) [PMID 14623878, 15607964, 15674334]; TSG101 (IntAct/BioGRID) [PMID 32296183]; TUBA8 (BioGRID) [PMID 32296183]; TXNIP (BioGRID) [PMID 33961781]; UST (BioGRID) [PMID 33961781]; WASHC3 (IntAct/BioGRID) [PMID 32296183]; XRCC5 (BIND) [PMID 15910003]; ZBTB17 (BIND) [PMID 15856024]; ZNF236 (BIND) [PMID 15897878].